Oryza sativa Japonica Group: curated Gene Ontology annotations (part 11 of 13)
Source: UniProt-GOA
Evidence codes: EXP inferred from experiment; IC inferred by curator; IDA direct assay; IEP expression pattern; IGC genomic context; IGI genetic interaction; IMP mutant phenotype; IPI physical interaction; ISO sequence orthology; ISS sequence or structural similarity; NAS non-traceable author statement; RCA reviewed computational analysis; TAS traceable author statement

identical protein binding (molecular function, GO:0042802)
- PIN1B: enables, ISS
- HSFA2C (Heat stress transcription factor A-2c): enables, IPI with UniProtKB:Q338B0 PMID:21729241
- Os05g0594700 (Os05g0594700 protein): enables, IPI with UniProtKB:Q5TKG1 PMID:31227607
- LOC_Os07g17010: enables, IPI with UniProtKB:Q8LIL0 PMID:21041675
- PIN3A: enables, ISS
- PIN9: enables, ISS
- PIN2: enables, ISS
- PIN3B: enables, ISS
- PIN1A: enables, ISS
- DCD1: enables, IDA PMID:37499960
- HSFB4B (Heat stress transcription factor B-4b): enables, IPI with UniProtKB:Q7XHZ0 PMID:21729241
- ILI5: enables, IDA PMID:27879391
- PIN5B: enables, ISS
- RRP46: enables, IPI with UniProtKB:Q84T68 PMID:20660080
- PIN8: enables, ISS
- PIN1C: enables, ISS
- SWEET2B: enables, IPI with UniProtKB:Q5N8J1 PMID:26479032
- PIN5C: enables, ISS
- LOC_Os07g46410: enables, IPI with UniProtKB:Q70G58 PMID:19345687
- PIN5A: enables, ISS
- PIN1D: enables, ISS

indole acetic acid carboxyl methyltransferase activity (molecular function, GO:0051749)
- IAMT1: enables, IDA PMID:18162595

indole-3-acetic acid amido synthetase activity (molecular function, GO:0010279)
- GH3.8: enables, IDA PMID:18192436

indole-3-pyruvate monooxygenase activity (molecular function, GO:0103075)
- YUCCA8: enables, IDA PMID:28829777
- YUCCA4: enables, IDA PMID:29915329
- YUCCA1: enables, IDA PMID:17220367

inositol 3-kinase activity (molecular function, GO:0019140)
- MIK: enables, ISS

inositol hexakisphosphate binding (molecular function, GO:0000822)
- LOC_Os05g05800: enables, ISS
- LOC_Os11g31620: enables, ISS
- LOC_Os04g32460: enables, ISS

inositol-1,3,4,5,6-pentakisphosphate 2-kinase activity (molecular function, GO:0035299)
- IPK1 (Inositol-pentakisphosphate 2-kinase IPK1): enables, ISS

inositol-1,3,4,6-tetrakisphosphate 5-kinase activity (molecular function, GO:0047326)
- IPK2 (Inositol polyphosphate multikinase IPK2): enables, ISS

inositol-3,5-bisdiphosphate-2,3,4,6-tetrakisphosphate 5-diphosphatase activity (molecular function, GO:0052848)
- DSP1: enables, ISS
- DSP2: enables, ISS

inositol-3-phosphate synthase activity (molecular function, GO:0004512)
- RINO1: enables, ISS

inositol-5-diphosphate-1,2,3,4,6-pentakisphosphate diphosphatase activity (molecular function, GO:0052845)
- DSP1: enables, ISS
- DSP2: enables, ISS

intramolecular transferase activity (molecular function, GO:0016866)
- UAM3: enables, IDA PMID:17182701
- UAM1: enables, IDA PMID:17182701

inward rectifier potassium channel activity (molecular function, GO:0005242)
- TPKB: enables, IDA PMID:21224427
- TPKA: enables, IDA PMID:21224427

iron ion binding (molecular function, GO:0005506)
- D27: enables, IDA PMID:19470589

iron ion transmembrane transporter activity (molecular function, GO:0005381)
- VIT2: enables, IMP PMID:22731699
- NRAT1: NOT enables, IDA PMID:20937890
- NRAMP1: enables, IDA PMID:10769179
- VIT1: enables, IMP PMID:22731699

isoamylase activity (molecular function, GO:0019156)
- ISA2: enables, IDA PMID:16953433; enables, EXP PMID:21436381
- ISA1: enables, IDA PMID:10333591
- ISA3: enables, IDA PMID:21551159

isocitrate lyase activity (molecular function, GO:0004451)
- ICL: enables, IDA PMID:15944756

isomerase activity (molecular function, GO:0016853)
- LOC_Os06g14510: enables, ISS PMID:8722567
- LOC_Os03g56460: enables, IDA PMID:8722567

jasmonoyl-L-amino acid ligase activity (molecular function, GO:0080123)
- GH3.3: enables, IDA PMID:24033451
- GH3.5: enables, IDA PMID:24033451

kinase activity (molecular function, GO:0016301)
- LECRKS7: enables, IDA PMID:31833176
- XB3: NOT enables, IDA PMID:17172358

lactoylglutathione lyase activity (molecular function, GO:0004462)
- GLYI-11: enables, IDA PMID:24661284; enables, EXP PMID:11139585

linoleate 13S-lipoxygenase activity (molecular function, GO:0016165)
- LOX1.1: enables, IDA PMID:1597177; enables, ISS PMID:1597177

lipid binding (molecular function, GO:0008289)
- PLA2-II: enables, IDA PMID:19457861
- C6: enables, IDA PMID:20610705

mRNA binding (molecular function, GO:0003729)
- RBP-P: enables, IDA PMID:20217123
- PETs: enables, ISS
- RBP-L: enables, IDA PMID:20217123
- MFP: enables, IDA PMID:11706039

mRNA dihydrouridine synthase activity (molecular function, GO:0106414)
- LOC_Os04g02730 (tRNA-dihydrouridine(47) synthase [NAD(P)(+)]-like): enables, ISS

mRNA m(6)A methyltransferase activity (molecular function, GO:0001734)
- LOC_Os02g45110: enables, ISS

magnesium ion binding (molecular function, GO:0000287)
- LOC_Os05g49800: enables, IDA PMID:19362563
- KIN7D: enables, IDA PMID:20849820

maltose:proton symporter activity (molecular function, GO:0005364)
- SUT1: enables, IDA PMID:19965875
- SUT5: enables, IDA PMID:19965875

manganese ion binding (molecular function, GO:0030145)
- UAH: enables, ISS
- LOC_Os02g55140 (Leucine aminopeptidase 2, chloroplastic): enables, ISS PMID:25716890
- POLL: enables, IDA PMID:15206945
- LOC_Os12g24650 (Putative leucine aminopeptidase 1): enables, ISS PMID:25716890

manganese ion transmembrane transporter activity (molecular function, GO:0005384)
- NRAT1: NOT enables, IDA PMID:20937890

metal ion binding (molecular function, GO:0046872)
- CDT4: enables, ISS
- CDT2: enables, ISS
- CDT1: enables, IDA PMID:23888867; enables, ISS
- CDT5: enables, ISS
- CDT3: enables, IDA PMID:23888867

metal ion sequestering activity (molecular function, GO:0140487)
- CDT4: enables, ISS
- CAL1: enables, IDA PMID:29440679
- CDT2: enables, ISS
- CDT1: enables, ISS
- CDT5: enables, ISS
- CDT3: enables, IDA PMID:23888867

methionine adenosyltransferase activity (molecular function, GO:0004478)
- SAM1 (S-adenosylmethionine synthase 1): enables, ISS
- METK3 (S-adenosylmethionine synthase 3): enables, ISS
- SAM2 (S-adenosylmethionine synthase 2): enables, ISS

methyltransferase activity (molecular function, GO:0008168)
- LOC_Os12g13810 (Naringenin 7-O-methyltransferase): enables, IDA PMID:22493492

microtubule binding (molecular function, GO:0008017)
- KIN14Q: enables, IDA PMID:19561334
- LOC_Os07g30110: enables, ISS
- MFP: enables, IDA PMID:11706039

microtubule motor activity (molecular function, GO:0003777)
- KIN7F: enables, IDA PMID:21278385
- KIN14Q: enables, IDA PMID:27250543
- KIN7D: enables, IDA PMID:16672264; enables, IDA PMID:16751590

minus-end-directed microtubule motor activity (molecular function, GO:0008569)
- KIN14Q: enables, IDA PMID:27250543

molybdenum ion binding (molecular function, GO:0030151)
- NIA1: enables, ISS

molybdopterin synthase activity (molecular function, GO:0030366)
- MOCS2: contributes to, ISS
- LOC_Os02g35200: contributes to, ISS

monodehydroascorbate reductase (NADH) activity (molecular function, GO:0016656)
- MDAR1 (Monodehydroascorbate reductase 1, peroxisomal): enables, ISS
- MDAR2 (Monodehydroascorbate reductase 2, peroxisomal): enables, ISS
- MDAR3: enables, IDA PMID:27652777; enables, IDA PMID:24376554
- MDAR5 (Monodehydroascorbate reductase 5, chlorplastic): enables, ISS
- MDAR4 (Monodehydroascorbate reductase 4, cytosolic): enables, ISS

monooxygenase activity (molecular function, GO:0004497)
- CYP734A2: enables, IDA PMID:21418356
- CYP734A6: enables, IDA PMID:21418356
- CYP90B2: enables, IDA PMID:16369540
- CYP76M6: enables, IDA PMID:22215681
- CYP85A1: enables, IDA PMID:12445121
- CYP71P1: enables, IDA PMID:20150424
- CYP734A4: enables, IDA PMID:21418356
- CYP76M5: enables, IDA PMID:22215681
- CYP714D1: enables, RCA PMID:16399803
- CYP76M7: enables, IDA PMID:22215681
- CYP76M8: enables, IDA PMID:22215681

naringenin 2-hydroxylase activity (molecular function, GO:0102469)
- CYP93G2: enables, EXP PMID:20647377

nickel cation binding (molecular function, GO:0016151)
- MT1B: enables, IDA PMID:23385446
- GLYI-11: enables, IDA PMID:24661284

nicotianamine:2-oxoglutarate transaminase activity (molecular function, GO:0033855)
- NAAT1 (Nicotianamine aminotransferase 1): enables, EXP PMID:18034312

nicotinamide-nucleotide adenylyltransferase activity (molecular function, GO:0000309)
- LOC_Os02g56980 (Nicotinamide/nicotinic acid mononucleotide adenylyltransferase): enables, ISS

nicotinate N-methyltransferase activity (molecular function, GO:0008938)
- NANMT1: enables, IDA PMID:28533213

nicotinate-nucleotide adenylyltransferase activity (molecular function, GO:0004515)
- LOC_Os02g56980: enables, ISS

nitrate transmembrane transporter activity (molecular function, GO:0015112)
- NAR2.1: enables, IDA PMID:21486304

oxaloacetate tautomerase activity (molecular function, GO:0050163)
- FAHD2: enables, ISS
- FAHD1: enables, ISS

oxidoreductase activity (molecular function, GO:0016491)
- CYP71Z6: enables, IDA PMID:21985968
- CYP71Z7: enables, IDA PMID:21985968
- NYC1: enables, IDA PMID:17416733
- CYP99A3: enables, IDA PMID:21175892
- CYP76M7: enables, IDA PMID:22215681; enables, IDA PMID:21985968

oxidoreductase activity, acting on a sulfur group of donors, disulfide as acceptor (molecular function, GO:0016671)
- TRXH: enables, IDA PMID:7766047; enables, TAS PMID:9599802
- LOC_Os07g46410: enables, IDA PMID:16891402; enables, IDA PMID:15292215; enables, IDA PMID:19345687
- CDSP32 (Thioredoxin-like protein CDSP32, chloroplastic): enables, IDA PMID:16891402

oxidoreductase activity, acting on paired donors, with incorporation or reduction of molecular oxygen, NAD(P)H as one donor, and incorporation of one atom of oxygen (molecular function, GO:0016709)
- CYP701A8: enables, IDA PMID:22247270

oxidoreductase activity, acting on paired donors, with incorporation or reduction of molecular oxygen, reduced flavin or flavoprotein as one donor, and incorporation of one atom of oxygen (molecular function, GO:0016712)
- CYP93G2: enables, IDA PMID:20647377

oxidoreductase activity, acting on paired donors, with oxidation of a pair of donors resulting in the reduction of molecular oxygen to two molecules of water (molecular function, GO:0016717)
- CYP93G1: enables, IDA PMID:24843076

oxidoreductase activity, acting on single donors with incorporation of molecular oxygen, incorporation of two atoms of oxygen (molecular function, GO:0016702)
- CCD8B: enables, IDA PMID:18637791
- CCD7: enables, IDA PMID:22422982

pantothenate kinase activity (molecular function, GO:0004594)
- LOC_Os09g36270 (Pantothenate kinase 2): enables, ISS

pectinesterase inhibitor activity (molecular function, GO:0046910)
- PMEI8: enables, IDA PMID:26874295
- PMEI12: enables, IDA PMID:26874295
- PMEI28 (Pectinesterase inhibitor 28): enables, IDA PMID:27889517

peptide-methionine (R)-S-oxide reductase activity (molecular function, GO:0033743)
- MSRB1: enables, IDA PMID:19415325

peptide-methionine (S)-S-oxide reductase activity (molecular function, GO:0008113)
- MSRA4: enables, IDA PMID:19415325

peroxiredoxin activity (molecular function, GO:0051920)
- BAS1: enables, IDA PMID:16891402

phenylalanine ammonia-lyase activity (molecular function, GO:0045548)
- ZB8 (Phenylalanine ammonia-lyase): enables, ISS
- PAL (Phenylalanine ammonia-lyase): enables, ISS

pheophorbide a oxygenase activity (molecular function, GO:0032441)
- PAO (Pheophorbide a oxygenase, chloroplastic): enables, ISS

phosphatase activity (molecular function, GO:0016791)
- ACR2.2: enables, IDA PMID:17388894
- DSP1: enables, IDA PMID:22218675
- ACR2.1: enables, IDA PMID:17388894

phosphatidylethanolamine binding (molecular function, GO:0008429)
- HD3A: enables, ISS PMID:12407188; enables, ISS PMID:10583960
- Os02g0531600: enables, ISS PMID:12148532

phosphodiesterase I activity (molecular function, GO:0004528)
- LOC_Os06g07490 (Fanconi-associated nuclease 1 homolog): enables, ISS

phosphoenolpyruvate:phosphate antiporter activity (molecular function, GO:0015121)
- PPT3: enables, IDA PMID:17981875
- PPT2: enables, IDA PMID:17981875
- PPT1: enables, IDA PMID:17981875

phospholipid binding (molecular function, GO:0005543)
- EPAD1: enables, IDA PMID:33093144

phosphomannomutase activity (molecular function, GO:0004615)
- PMM: enables, EXP PMID:20920368

phosphopantothenoylcysteine decarboxylase activity (molecular function, GO:0004633)
- HAL3: enables, IDA PMID:19543273

phosphorelay sensor kinase activity (molecular function, GO:0000155)
- HK6: enables, IDA PMID:22642989
- HK4: enables, IDA PMID:22642989

phytoene dehydrogenase activity (molecular function, GO:0016166)
- CM-LOX1: enables, IDA PMID:7508918; enables, ISS PMID:7508918
- PDS: enables, ISS

polyamine transmembrane transporter activity (molecular function, GO:0015203)
- PUT1: enables, IDA PMID:21796369

polyprenal reductase activity (molecular function, GO:0160198)
- LOC_Os04g48750: enables, ISS
- LOC_Os07g31140: enables, ISS

polysaccharide binding (molecular function, GO:0030247)
- XTH8 (Xyloglucan endotransglycosylase/hydrolase protein 8): enables, ISS

porin activity (molecular function, GO:0015288)
- OEP21: enables, ISS

potassium ion transmembrane transporter activity (molecular function, GO:0015079)
- HAK2: enables, IDA (occurs in plasma membrane) PMID:21084222
- HKT2;4: enables, IDA PMID:20351263; enables, IDA PMID:21610181
- HAK5: enables, IDA (occurs in plasma membrane) PMID:21084222; enables, IDA (occurs in plasma membrane) PMID:25157029

potassium:chloride symporter activity (molecular function, GO:0015379)
- CCC1: enables, IMP PMID:21369877

potassium:proton antiporter activity (molecular function, GO:0015386)
- NHX1: enables, IDA PMID:14988485

prephenate dehydratase activity (molecular function, GO:0004664)
- Os07g0694600: enables, IDA PMID:18487352

promoter-specific chromatin binding (molecular function, GO:1990841)
- WRKY51: enables, IDA PMID:16623886
- WRKY71: enables, IDA PMID:15047897; enables, IDA PMID:16623886

protein O-acetylglucosaminyltransferase activity (molecular function, GO:0097363)
- SPY (Probable UDP-N-acetylglucosamine--peptide N-acetylglucosaminyltransferase SPINDLY): enables, ISS
